Organism: Homo sapiens
Source: Harmonizome
curated annotations of genes with biological processes

## regulation of heart growth
Any process that modulates the rate or extent of heart growth. Heart growth is the increase in size or mass of the heart. (Gene Ontology, GO_0060420)
Genes: BASP1, DUSP6, PROX1, WT1

## otolith morphogenesis
The process in which the anatomical structures of an otolith are generated and organized. (Gene Ontology, GO_0032474)
Genes: TTC39C

## oncogene-induced cell senescence
A cellular senescence process associated with the dismantling of a cell as a response to oncogenic stress, such as the activation of the Ras oncogenic family. (Gene Ontology, GO_0090402)
Genes: HMGA1, HMGA2, SPI1

## lysine metabolic process
The chemical reactions and pathways involving lysine, 2,6-diaminohexanoic acid. (Gene Ontology, GO_0006553)
Genes: AASS, CRYM, HYKK, PIPOX, SLC25A21

## response to follicle-stimulating hormone
Any process that results in a change in state or activity of a cell or an organism (in terms of movement, secretion, enzyme production, gene expression, etc.) as a result of a follicle-stimulating hormone stimulus. (Gene Ontology, GO_0032354)
Genes: FSHR, NOTCH1, TGFBR3

## guanine deglycation
Genes: PARK7

## maltose metabolic process
The chemical reactions and pathways involving the disaccharide maltose (4-O-alpha-D-glucopyranosyl-D-glucopyranose), an intermediate in the catabolism of glycogen and starch. (Gene Ontology, GO_0000023)
Genes: GAA, MGAM

## pyridoxal phosphate metabolic process
The chemical reactions and pathways involving pyridoxal phosphate, pyridoxal phosphorylated at the hydroxymethyl group of C-5, the active form of vitamin B6. (Gene Ontology, GO_0042822)
Genes: PDXP, PNPO

## septum primum development
The progression of the septum primum over time, from its formation to the mature structure. (Gene Ontology, GO_0003284)
Genes: ACVR1, GATA4, SOX4, TGFB2

## succinate metabolic process
The chemical reactions and pathways involving succinate, also known as butanedioate or ethane dicarboxylate, the dianion of succinic acid. Succinate is an important intermediate in metabolism and a component of the TCA cycle. (Gene Ontology, GO_0006105)
Genes: ALDH5A1, SDHA, SDHAF3

## estrogen catabolic process
The chemical reactions and pathways resulting in the breakdown of estrogens, C18 steroid hormones that can stimulate the development of female sexual characteristics. Also found in plants. (Gene Ontology, GO_0006711)
Genes: SULT1E1

## peptidyl-lysine desuccinylation
The removal of a succinyl group (CO-CH2-CH2-CO) from a succinylated lysine residue in a peptide or protein. (Gene Ontology, GO_0036049)
Genes: SIRT5

## phototransduction, UV
Genes: OPN5

## pronephric nephron development
Genes: HNF1B, SEC61A1

## retinol transport
The directed movement of retinol into, out of or within a cell, or between cells, by means of some agent such as a transporter or pore. Retinol is vitamin A1, 2,6,6-trimethyl-1-(9'-hydroxy-3',7'-dimethylnona-1',3',5',7'-tetraenyl)cyclohex-1-ene, one of the three components that makes up vitamin A. (Gene Ontology, GO_0034633)
Genes: POLR2D, STRA6

## growth involved in heart morphogenesis
Developmental growth that contributes to the shaping of the heart. (Gene Ontology, GO_0003241)
Genes: ADPRHL1, MESP1, NOTCH1, S1PR1

## response to mycophenolic acid
Any process that results in a change in state or activity of a cell or an organism (in terms of movement, secretion, enzyme production, gene expression, etc.) as a result of a mycophenolic acid stimulus. (Gene Ontology, GO_0071505)
Genes: EGR1, PDGFB

## regulation of amine transport
Any process that modulates the frequency, rate or extent of the directed movement of amines into, out of or within a cell, or between cells, by means of some agent such as a transporter or pore. (Gene Ontology, GO_0051952)
Genes: CHRNA3, SLC17A8

## embryonic liver development
Genes: TGFB1

## regulation of bone development
Any process that modulates the frequency, rate or extent of bone development. (Gene Ontology, GO_1903010)
Genes: KAT2A, TAPT1, TMEM119, TNN

## response to Thyroid stimulating hormone
Genes: SLC5A5

## positive regulation of cytokine activity
Any process that increases the rate, frequency or extent of the activity of a molecule that controls the survival, growth, differentiation and effector function of tissues and cells. (Gene Ontology, GO_0060301)
Genes: NELL1

## response to anisomycin
Genes: KAT7, MAPK13

## regulation of synapse pruning
Genes: TREM2

## response to oxygen radical
Any process that results in a change in state or activity of a cell or an organism (in terms of movement, secretion, enzyme production, gene expression, etc.) as a result of an oxygen radical stimulus. An oxygen radical is any oxygen species that carries a free electron; examples include hydroxyl radicals and the superoxide anion. (Gene Ontology, GO_0000305)
Genes: SOD1, SOD2, TXNRD2

## NK T cell activation
The change in morphology and behavior of a mature or immature natural killer T cell resulting from exposure to a mitogen, cytokine, chemokine, cellular ligand, or an antigen for which it is specific. (Gene Ontology, GO_0051132)
Genes: ELF4

## retinal cone cell development
Development of a cone cell, one of the sensory cells in the eye that reacts to the presence of light. Cone cells contain the photopigment iodopsin or cyanopsin and are responsible for photopic (daylight) vision. (Gene Ontology, GO_0046549)
Genes: CRB2, RORB, RP1, THY1, USH1C

## negative regulation of heterochromatin formation
Genes: AICDA, APOBEC1, DYRK1A, PHF1, PHF8, TET1

## positive regulation of cell fate specification
Any process that activates or enables a cell to adopt a specific fate. (Gene Ontology, GO_0042660)
Genes: FGF2, WNT3A

## negative regulation of aldosterone metabolic process
Any process that stops, prevents, or reduces the frequency, rate or extent of the chemical reactions and pathways involving aldosterone. (Gene Ontology, GO_0032345)
Genes: BMP2, BMP5, DKK3, REST


Collection: GO Biological Process Annotations 2023
